Gene set: PMC11172800__F3
Species: Homo sapiens
Database: Harmonizome dataset PFOCR Pathway Figure Associations 2024
Description: Significantly, DE genes (identified by KEGG) were involved in the bacterial invasion of epithelial cells signaling pathway during 8-week S (Pathway Figure Optical Character Recognition, )
Study: PMC11172800
Link: https://pfocr.wikipathways.org/figures/PMC11172800__F3.html
Set type: pathway
Association: protein-pathway associations extracted from figures in published literature
Measurement: association by literature curation

Genes (15):
- RHO (rhodopsin)
- PIK3CD (phosphatidylinositol-4,5-bisphosphate 3-kinase catalytic subunit delta)
- RHOG (ras homolog family member G)
- CTNNA2 (catenin alpha 2)
- CD2AP (CD2 associated protein)
- PTK2 (protein tyrosine kinase 2)
- SHE (Src homology 2 domain containing E)
- WAS (WASP actin nucleation promoting factor)
- CDC42 (cell division cycle 42)
- ARPC5 (actin related protein 2/3 complex subunit 5)
- CRK (CRK proto-oncogene, adaptor protein)
- CAV2 (caveolin 2)
- DNM3 (dynamin 3)
- ILK (integrin linked kinase)
- ITGB1 (integrin subunit beta 1)
